retinitis pigmentosa 90
Rattus norvegicus, Rat Genome Database disease ontology annotations

A retinitis pigmentosa characterized by onset in the first decade of life of night blindness that has material basis in homozygous or compound heterozygous mutation in the IDH3A gene on chromosome 15q25.1.

Identifier: DOID:0112147
Synonyms: IDH3A-RELATED CONDITION; RP90
Parent terms: is a autosomal recessive disease; is a retinitis pigmentosa
Evidence codes: ISO sequence orthology

Genes annotated directly (1):
- Idh3a (isocitrate dehydrogenase (NAD(+)) 3 catalytic subunit alpha): ISO from OMIM; ISO from ClinVar PMID:25741868
